# Neoplasm of the adrenal cortex

Organism: Homo sapiens
Source: Human Phenotype Ontology gene annotations

The presence of a neoplasm of the adrenal cortex.

Genes with this phenotype in their diseases (3):
- IDH1 (isocitrate dehydrogenase (NADP(+)) 1): Maffucci syndrome (ORPHA:163634, occasional)
- IDH2 (isocitrate dehydrogenase (NADP(+)) 2): Maffucci syndrome (ORPHA:163634, occasional)
- PTEN (phosphatase and tensin homolog): Bannayan-Riley-Ruvalcaba syndrome (ORPHA:109, occasional)

Further genes annotated to more specific terms (26):
- CDKN1B (cyclin dependent kinase inhibitor 1B)
- CACNA1S (calcium voltage-gated channel subunit alpha1 S)
- CLCN2 (chloride voltage-gated channel 2)
- CTNNB1 (catenin beta 1)
- ZNRF3 (zinc and ring finger 3)
- SDHB (succinate dehydrogenase complex iron sulfur subunit B)
- CDKN2B (cyclin dependent kinase inhibitor 2B)
- GeneID:105259599
- CDKN1C (cyclin dependent kinase inhibitor 1C)
- SDHA (succinate dehydrogenase complex flavoprotein subunit A)
- KCNE3 (potassium voltage-gated channel subfamily E regulatory subunit 3)
- APC (APC regulator of Wnt signaling pathway)
- CYP11B1 (cytochrome P450 family 11 subfamily B member 1)
- KCNQ1 (potassium voltage-gated channel subfamily Q member 1)
- CHEK2 (checkpoint kinase 2)
- KCNQ1OT1 (KCNQ1 opposite strand/antisense transcript 1)
- SCN4A (sodium voltage-gated channel alpha subunit 4)
- IGF2 (insulin like growth factor 2)
- CYP11B2 (cytochrome P450 family 11 subfamily B member 2)
- MEN1 (menin 1)
- CDKN2A (cyclin dependent kinase inhibitor 2A)
- MDM2 (MDM2 proto-oncogene)
- SDHC (succinate dehydrogenase complex subunit C)
- TERT (telomerase reverse transcriptase)
- TP53 (tumor protein p53)
- PRKAR1A (protein kinase cAMP-dependent type I regulatory subunit alpha)

Identifier: HP:0100641
Synonyms: Cortical adrenal neoplasia
Parent terms: is a Neoplasm of the adrenal gland
Child terms with annotated genes: Adrenocortical carcinoma (17); Adrenocortical adenoma (12)
